positive regulation of MAP kinase activity
Canis lupus familiaris, Gene Ontology annotations

Any process that activates or increases the frequency, rate or extent of MAP kinase activity.

Identifier: GO:0043406
Synonyms: positive regulation of mitogen activated protein kinase activity; positive regulation of mitogen-activated protein kinase activity; up regulation of MAPK activity; up-regulation of MAPK activity; upregulation of MAPK activity
Parent terms: is a regulation of MAP kinase activity; is a positive regulation of MAPK cascade; is a positive regulation of protein serine/threonine kinase activity
Aspect: biological process
Evidence codes: ISS sequence or structural similarity

Genes annotated directly (1):
- PDGFB (platelet derived growth factor subunit B): involved in, ISS
